Indeterminate Colitis
Homo sapiens, Harmonizome dataset DisGeNET Gene-Disease Associations

Link: https://www.disgenet.org/browser/0/1/0/C0341332
Set type: disease
Association: gene-disease associations curated from genetic association studies
Measurement: genetic association by data aggregation from genome-wide association and other genetic association studies

Genes (11):
- ACAD8 (acyl-CoA dehydrogenase family member 8)
- CCND1 (cyclin D1)
- DLAT (dihydrolipoamide S-acetyltransferase)
- DLG5 (discs large MAGUK scaffold protein 5)
- MARCHF1 (membrane associated ring-CH-type finger 1)
- MEFV (MEFV innate immunity regulator, pyrin)
- NOD2 (nucleotide binding oligomerization domain containing 2)
- S100A1 (S100 calcium binding protein A1)
- S100B (S100 calcium binding protein B)
- SLC22A4 (solute carrier family 22 member 4)
- TNF (tumor necrosis factor)
